Relations of Homo sapiens MEOX1 in curated interaction databases, through Pathway Commons

MEOX1 interacts with ACBD4 (IntAct/BioGRID) [PMID 26871637]; ACOT12 (IntAct/BioGRID) [PMID 32296183]; AIRIM (IntAct/BioGRID) [PMID 32296183]; ALOX5 (IntAct/BioGRID) [PMID 25416956]; ANAPC2 (IntAct/BioGRID) [PMID 32296183]; APBB2 (IntAct) [PMID 32814053]; APP (BioGRID) [PMID 21832049]; APPL1 (IntAct/BioGRID) [PMID 25416956]; ATG9A (IntAct/BioGRID) [PMID 32296183]; BANP (IntAct/BioGRID) [PMID 26871637]; BNIP2 (IntAct/BioGRID) [PMID 32296183]; BYSL (IntAct/BioGRID) [PMID 32296183]; C14orf119 (IntAct/BioGRID) [PMID 32296183]; C1orf50 (IntAct/BioGRID) [PMID 32296183]; C2CD6 (IntAct/BioGRID) [PMID 32296183]; CACNB3 (IntAct/BioGRID) [PMID 32296183]; CCDC102B (IntAct/BioGRID) [PMID 32296183]; CCDC103 (IntAct/BioGRID) [PMID 32296183]; CDC34 (IntAct/BioGRID) [PMID 32296183]; CHMP1A (IntAct/BioGRID) [PMID 26186194, 28514442, 33961781]; CIAO1 (IntAct/BioGRID) [PMID 25416956]; CIB3 (IntAct/BioGRID) [PMID 25416956]; CIMIP4 (IntAct/BioGRID) [PMID 32296183]; CKS1B (IntAct/BioGRID) [PMID 25416956, 32296183]; CNOT11 (IntAct/BioGRID) [PMID 32296183].
MEOX1 interacts with CSNK2A1 (IntAct/BioGRID) [PMID 32296183]; CWF19L2 (IntAct/BioGRID) [PMID 25416956, 32296183]; CYFIP1 (IntAct/BioGRID) [PMID 24722188]; DCX (IntAct/BioGRID) [PMID 25416956, 32296183]; DMWD (IntAct) [PMID 32814053]; DUSP3 (IntAct/BioGRID) [PMID 32296183]; EIF4A3 (IntAct/BioGRID) [PMID 32296183]; EIF4EBP1 (IntAct/BioGRID) [PMID 32296183]; EMD (IntAct/BioGRID) [PMID 32296183]; FMR1 (IntAct/BioGRID) [PMID 24722188]; GCC1 (IntAct/BioGRID) [PMID 32296183]; GEMIN2 (IntAct/BioGRID) [PMID 32296183]; GPANK1 (IntAct/BioGRID) [PMID 32296183]; GYS1 (IntAct/BioGRID) [PMID 32296183]; HMBOX1 (IntAct/BioGRID) [PMID 32296183]; HMGB3 (IntAct/BioGRID) [PMID 32296183]; HOMER3 (IntAct/BioGRID) [PMID 32296183]; HOXC8 (IntAct/BioGRID) [PMID 32296183]; HTT (IntAct) [PMID 23275563, 32814053]; HYCC2 (IntAct/BioGRID) [PMID 32296183]; INPP5J (IntAct/BioGRID) [PMID 32296183]; KANK2 (IntAct/BioGRID) [PMID 32296183]; KCTD7 (IntAct/BioGRID) [PMID 32296183]; L3MBTL2 (IntAct/BioGRID) [PMID 32296183]; LMNA (BioGRID) [PMID 24623722].
MEOX1 interacts with MAGEA11 (BioGRID) [PMID 25416956]; MAPK9 (IntAct/BioGRID) [PMID 25416956, 31515488, 32296183]; MBD3 (IntAct/BioGRID) [PMID 32296183]; MCRS1 (IntAct/BioGRID) [PMID 32296183]; MEF2A (IntAct/BioGRID) [PMID 26871637]; MEOX2 (IntAct/BioGRID) [PMID 26186194, 28514442, 33961781]; MID1 (IntAct/BioGRID) [PMID 25416956, 25910212, 31515488]; MID2 (IntAct/BioGRID) [PMID 32296183]; MKRN3 (IntAct/BioGRID) [PMID 32296183]; MLX (IntAct/BioGRID) [PMID 32296183]; MORF4L1 (IntAct/BioGRID) [PMID 25416956]; MVP (BioGRID) [PMID 24722188]; NAGK (IntAct/BioGRID) [PMID 25416956]; NDOR1 (IntAct/BioGRID) [PMID 32296183]; NEIL2 (IntAct/BioGRID) [PMID 25416956, 32296183]; NEK4 (IntAct/BioGRID) [PMID 25798074]; NIF3L1 (IntAct/BioGRID) [PMID 26186194, 28514442]; NXF1 (BioGRID) [PMID 22658674]; OSGIN1 (IntAct/BioGRID) [PMID 32296183]; PAGE3 (IntAct/BioGRID) [PMID 25416956]; PARVG (IntAct/BioGRID) [PMID 32296183]; PAX1 (IntAct/BioGRID/HPRD) [PMID 11423130]; PAX3 (BioGRID/HPRD) [PMID 11423130]; PCP2 (IntAct/BioGRID) [PMID 32296183]; PDE4C (IntAct/BioGRID) [PMID 32296183].
MEOX1 interacts with PELI2 (IntAct/BioGRID) [PMID 32296183]; PEX26 (IntAct) [PMID 32814053]; PIN1 (IntAct/BioGRID) [PMID 32296183]; PLCD4 (IntAct/BioGRID) [PMID 32296183]; PM20D2 (IntAct/BioGRID) [PMID 32296183]; POLR3GL (IntAct/BioGRID) [PMID 32296183]; PPM1F (BioGRID) [PMID 32296183]; PRKAG1 (IntAct/BioGRID) [PMID 32296183]; PRKN (IntAct/BioGRID) [PMID 24722188]; QRICH1 (IntAct/BioGRID) [PMID 25416956]; RAD52 (IntAct/BioGRID) [PMID 32296183]; RANBP3 (BioGRID) [PMID 25416956]; RBM41 (IntAct/BioGRID) [PMID 32296183]; RBM5 (IntAct/BioGRID) [PMID 26871637]; SDCBP (IntAct/BioGRID) [PMID 32296183]; SEC14L4 (IntAct/BioGRID) [PMID 32296183]; SOX10 (HPRD) [PMID 16582099]; SPAG8 (IntAct/BioGRID) [PMID 32296183]; SPIC (IntAct/BioGRID) [PMID 32296183]; SPRED1 (IntAct) [PMID 32814053]; SYT17 (IntAct/BioGRID) [PMID 25416956]; TCEANC (IntAct/BioGRID) [PMID 25416956]; TCP11L1 (IntAct/BioGRID) [PMID 32296183]; TP53RK (BioGRID) [PMID 26186194]; TRAPPC2L (IntAct/BioGRID) [PMID 32296183].
MEOX1 interacts with TRIM41 (IntAct/BioGRID) [PMID 32296183]; TRIML2 (IntAct/BioGRID) [PMID 32296183]; TRIP10 (IntAct/BioGRID) [PMID 32296183]; TXLNA (IntAct/BioGRID) [PMID 25416956]; TXNL4B (IntAct/BioGRID) [PMID 32296183]; UBE2R2 (IntAct/BioGRID) [PMID 25416956, 32296183]; UBE3A (IntAct) [PMID 29426014]; UBXN2B (IntAct/BioGRID) [PMID 25416956]; UBXN7 (IntAct/BioGRID) [PMID 32296183]; UNC45A (IntAct/BioGRID) [PMID 32296183]; ZCCHC10 (IntAct/BioGRID) [PMID 32296183]; ZNF410 (IntAct/BioGRID) [PMID 32296183].